intermediate filament (GO:0005882)
Caenorhabditis elegans, WormEnrichr library GO Cellular Component GeneRIF

Set type: genes linked to the term through PubMed papers that mention both

Genes (10):
crt-1, dlg-1, eel-1, erm-1, ifb-1, ifc-2, lmn-1, mua-6, sma-5, unc-94
